Organism: Saccharomyces cerevisiae S288C
Source: Saccharomyces Genome Database phenotype annotations

Genes whose perturbation gives this phenotype (107):
- AAT2 (aspartate transaminase AAT2): null, systematic mutation set, external pH 5.0 PMID:23021432
- AEP3 (Aep3p): null, systematic mutation set, external pH 5.0 PMID:23021432; null, systematic mutation set, external pH 7.5 PMID:23021432; null, systematic mutation set, nonfermentable carbon source (ethanol/glycerol) PMID:23021432
- AIM44 (Aim44p): null, systematic mutation set, external pH 5.0 PMID:23021432
- ATP15 (F1F0 ATP synthase subunit epsilon): null, systematic mutation set, external pH 3.0 PMID:23021432; null, systematic mutation set, nonfermentable carbon source (ethanol/glycerol) PMID:23021432
- ATP7 (F1F0 ATP synthase subunit d): null, systematic mutation set, external pH 5.0 PMID:23021432; null, systematic mutation set, nonfermentable carbon source (ethanol/glycerol) PMID:23021432
- BOP3 (Bop3p): null, systematic mutation set, external pH 5.0 PMID:23021432
- BRO1 (Bro1p): null, systematic mutation set, external pH 3.0 PMID:23021432; null, systematic mutation set, external pH 7.5 PMID:23021432
- CAX4 (dolichyldiphosphatase): null, systematic mutation set, external pH 3.0 PMID:23021432; null, systematic mutation set, external pH 5.0 PMID:23021432; null, systematic mutation set, external pH 7.5 PMID:23021432
- CDH1 (Cdh1p): null, systematic mutation set, external pH 3.0 PMID:23021432; null, systematic mutation set, external pH 7.5 PMID:23021432
- CLC1 (clathrin light chain CLC1): null, systematic mutation set, external pH 5.0 PMID:23021432
- COQ6 (putative N,N-dimethylaniline monooxygenase COQ6): null, systematic mutation set, external pH 5.0 PMID:23021432
- COR1 (ubiquinol--cytochrome-c reductase subunit COR1): null, systematic mutation set, nonfermentable carbon source (ethanol/glycerol) PMID:23021432
- CYC8 (transcription regulator CYC8): null, systematic mutation set, external pH 3.0 PMID:23021432; null, systematic mutation set, external pH 5.0 PMID:23021432; null, systematic mutation set, external pH 7.5 PMID:23021432
- CYS4 (cystathionine beta-synthase CYS4): null, systematic mutation set, external pH 3.0 PMID:23021432; null, systematic mutation set, external pH 7.5 PMID:23021432
- DEG1 (pseudouridine synthase DEG1): null, systematic mutation set, external pH 5.0 PMID:23021432
- DEP1 (Rpd3L histone deacetylase complex subunit DEP1): null, systematic mutation set, external pH 5.0 PMID:23021432; null, systematic mutation set, external pH 7.5 PMID:23021432; null, systematic mutation set, nonfermentable carbon source (ethanol/glycerol) PMID:23021432
- DID4 (ESCRT-III subunit protein DID4): null, systematic mutation set, external pH 7.5 PMID:23021432
- DOC1 (anaphase promoting complex subunit DOC1): null, systematic mutation set, external pH 5.0 PMID:23021432
- EMP24 (Emp24p): null, systematic mutation set, external pH 3.0 PMID:23021432; null, systematic mutation set, external pH 5.0 PMID:23021432
- ERG28 (Erg28p): null, systematic mutation set, external pH 3.0 PMID:23021432
- FAA3 (long-chain fatty acid-CoA ligase FAA3): null, systematic mutation set, external pH 7.5 PMID:23021432
- FHN1 (Fhn1p): null, systematic mutation set, external pH 5.0 PMID:23021432
- FIS1 (Fis1p): null, systematic mutation set, external pH 5.0 PMID:23021432
- FYV6 (Fyv6p): null, systematic mutation set, external pH 5.0 PMID:23021432; null, systematic mutation set, external pH 7.5 PMID:23021432
- GAL11 (Gal11p): null, systematic mutation set, external pH 3.0 PMID:23021432; null, systematic mutation set, external pH 5.0 PMID:23021432
- GEX1 (glutathione exchanger): overexpression, classical genetics PMID:21490148
- GLY1 (threonine aldolase GLY1): null, systematic mutation set, external pH 5.0 PMID:23021432; null, systematic mutation set, external pH 7.5 PMID:23021432
- GND1 (phosphogluconate dehydrogenase (decarboxylating) GND1): null, systematic mutation set, external pH 7.5 PMID:23021432
- GPM2 (phosphoglycerate mutase family protein GPM2): null, systematic mutation set, external pH 3.0 PMID:23021432
- HFI1 (Hfi1p): null, systematic mutation set, external pH 7.5 PMID:23021432
- HOP2 (Hop2p): null, systematic mutation set, external pH 3.0 PMID:23021432; null, systematic mutation set, external pH 5.0 PMID:23021432; null, systematic mutation set, external pH 7.5 PMID:23021432
- ILV1 (threonine ammonia-lyase ILV1): null, systematic mutation set, external pH 5.0 PMID:23021432; null, systematic mutation set, external pH 7.5 PMID:23021432
- IMA5 (oligo-1,6-glucosidase IMA5): null, systematic mutation set, external pH 5.0 PMID:23021432
- KCS1 (inositol polyphosphate kinase KCS1): null, systematic mutation set, external pH 5.0 PMID:23021432; null, systematic mutation set, external pH 7.5 PMID:23021432
- KRE28 (Kre28p): null, systematic mutation set, external pH 5.0 PMID:23021432; null, systematic mutation set, external pH 7.5 PMID:23021432; null, systematic mutation set, nonfermentable carbon source (ethanol/glycerol) PMID:23021432
- KRE6 (beta-glucan synthesis-associated protein KRE6): null, systematic mutation set, external pH 3.0 PMID:23021432; null, systematic mutation set, external pH 7.5 PMID:23021432; null, systematic mutation set, nonfermentable carbon source (ethanol/glycerol) PMID:23021432
- LCB5 (sphinganine kinase LCB5): null, systematic mutation set, external pH 5.0 PMID:23021432
- LOA1 (lysophosphatidic acid acyltransferase LOA1): null, systematic mutation set, external pH 3.0 PMID:23021432; null, systematic mutation set, external pH 5.0 PMID:23021432; null, systematic mutation set, external pH 7.5 PMID:23021432; 1 more
- LOC1 (Loc1p): null, systematic mutation set, external pH 3.0 PMID:23021432; null, systematic mutation set, external pH 7.5 PMID:23021432
- MEF2 (mitochondrial elongation factor MEF2): null, systematic mutation set, nonfermentable carbon source (ethanol/glycerol) PMID:23021432
- MET7 (tetrahydrofolate synthase): null, systematic mutation set, external pH 5.0 PMID:23021432
- MNN9 (mannosyltransferase complex subunit MNN9): null, systematic mutation set, external pH 5.0 PMID:23021432; null, systematic mutation set, nonfermentable carbon source (ethanol/glycerol) PMID:23021432
- MOT2 (CCR4-NOT core ubiquitin-protein ligase subunit MOT2): null, systematic mutation set, external pH 3.0 PMID:23021432; null, systematic mutation set, external pH 5.0 PMID:23021432; null, systematic mutation set, external pH 7.5 PMID:23021432
- MRP21 (mitochondrial 37S ribosomal protein bS21m MRP21): null, systematic mutation set, external pH 5.0 PMID:23021432; null, systematic mutation set, external pH 7.5 PMID:23021432
- MRPL16 (mitochondrial 54S ribosomal protein uL16m MRPL16): null, systematic mutation set, external pH 5.0 PMID:23021432; null, systematic mutation set, external pH 7.5 PMID:23021432
- MRPL27 (mitochondrial 54S ribosomal protein mL41 MRPL27): null, systematic mutation set, external pH 3.0 PMID:23021432; null, systematic mutation set, external pH 5.0 PMID:23021432; null, systematic mutation set, external pH 7.5 PMID:23021432
- MRPL37 (mitochondrial 54S ribosomal protein mL54 MRPL37): null, systematic mutation set, external pH 5.0 PMID:23021432; null, systematic mutation set, external pH 7.5 PMID:23021432
- MRPL51 (mitochondrial 54S ribosomal protein mL43 MRPL51): null, systematic mutation set, external pH 3.0 PMID:23021432; null, systematic mutation set, external pH 7.5 PMID:23021432
- MRPS5 (mitochondrial 37S ribosomal protein uS5m MRPS5): null, systematic mutation set, external pH 3.0 PMID:23021432; null, systematic mutation set, external pH 5.0 PMID:23021432; null, systematic mutation set, external pH 7.5 PMID:23021432
- MSD1 (aspartate--tRNA ligase MSD1): null, systematic mutation set, external pH 7.5 PMID:23021432
- MSF1 (phenylalanine--tRNA ligase): null, systematic mutation set, external pH 5.0 PMID:23021432; null, systematic mutation set, external pH 7.5 PMID:23021432; null, systematic mutation set, nonfermentable carbon source (ethanol/glycerol) PMID:23021432
- MSH1 (mismatch repair ATPase MSH1): null, systematic mutation set, external pH 3.0 PMID:23021432
- MSS116 (ATP-dependent RNA helicase): null, systematic mutation set, external pH 5.0 PMID:23021432; null, systematic mutation set, nonfermentable carbon source (ethanol/glycerol) PMID:23021432
- MSS2 (Mss2p): null, systematic mutation set, external pH 3.0 PMID:23021432; null, systematic mutation set, external pH 5.0 PMID:23021432; null, systematic mutation set, external pH 7.5 PMID:23021432
- MSY1 (tyrosine--tRNA ligase MSY1): null, systematic mutation set, external pH 7.5 PMID:23021432
- MTG2 (putative GTPase MTG2): null, systematic mutation set, external pH 3.0 PMID:23021432; null, systematic mutation set, external pH 5.0 PMID:23021432; null, systematic mutation set, external pH 7.5 PMID:23021432; 1 more
- NAT5 (peptide alpha-N-acetyltransferase subunit NAT5): null, systematic mutation set, external pH 5.0 PMID:23021432
- NPL6 (Npl6p): null, systematic mutation set, external pH 3.0 PMID:23021432; null, systematic mutation set, external pH 5.0 PMID:23021432
- OPI3 (bifunctional phosphatidyl-N-methylethanolamine N-methyltransferase/phosphatidyl-N-dimethylethanolamine N-methyltransferase): null, systematic mutation set, external pH 5.0 PMID:23021432
- ORT1 (Ort1p): null, systematic mutation set, external pH 5.0 PMID:23021432
- PDX3 (pyridoxamine-phosphate oxidase PDX3): null, systematic mutation set, external pH 3.0 PMID:23021432; null, systematic mutation set, external pH 5.0 PMID:23021432; null, systematic mutation set, external pH 7.5 PMID:23021432
- PET100 (Pet100p): null, systematic mutation set, external pH 3.0 PMID:23021432; null, systematic mutation set, external pH 5.0 PMID:23021432; null, systematic mutation set, nonfermentable carbon source (ethanol/glycerol) PMID:23021432
- PET111 (Pet111p): null, systematic mutation set, external pH 3.0 PMID:23021432
- PGD1 (Pgd1p): null, systematic mutation set, external pH 3.0 PMID:23021432; null, systematic mutation set, external pH 5.0 PMID:23021432
- PIM1 (ATP-dependent Lon protease PIM1): null, systematic mutation set, nonfermentable carbon source (ethanol/glycerol) PMID:23021432
- PLC1 (phosphatidylinositol phospholipase C): null, systematic mutation set, external pH 3.0 PMID:23021432; null, systematic mutation set, external pH 5.0 PMID:23021432; null, systematic mutation set, external pH 7.5 PMID:23021432; 1 more
- POP2 (CCR4-NOT core DEDD family RNase subunit POP2): null, systematic mutation set, external pH 3.0 PMID:23021432; null, systematic mutation set, external pH 5.0 PMID:23021432; null, systematic mutation set, external pH 7.5 PMID:23021432
- POS5 (NADH kinase): null, systematic mutation set, external pH 3.0 PMID:23021432; null, systematic mutation set, external pH 7.5 PMID:23021432
- PRS3 (ribose phosphate diphosphokinase subunit PRS3): null, systematic mutation set, external pH 7.5 PMID:23021432
- QCR7 (ubiquinol--cytochrome-c reductase subunit 7): null, systematic mutation set, nonfermentable carbon source (ethanol/glycerol) PMID:23021432
- REF2 (RNA-processing protein REF2): null, systematic mutation set, external pH 3.0 PMID:23021432; null, systematic mutation set, external pH 5.0 PMID:23021432; null, systematic mutation set, external pH 7.5 PMID:23021432
- RGP1 (Rgp1p): null, systematic mutation set, external pH 3.0 PMID:23021432; null, systematic mutation set, external pH 5.0 PMID:23021432; null, systematic mutation set, external pH 7.5 PMID:23021432
- RHO5 (Rho family GTPase RHO5): null, systematic mutation set, external pH 5.0 PMID:23021432
- RML2 (mitochondrial 54S ribosomal protein uL2m RML2): null, systematic mutation set, external pH 3.0 PMID:23021432; null, systematic mutation set, external pH 7.5 PMID:23021432
- RPL21A (60S ribosomal protein eL21 RPL21A): null, systematic mutation set, external pH 3.0 PMID:23021432; null, systematic mutation set, external pH 5.0 PMID:23021432; null, systematic mutation set, external pH 7.5 PMID:23021432; 1 more
- RPL31A (60S ribosomal protein eL31 RPL31A): null, systematic mutation set, external pH 3.0 PMID:23021432; null, systematic mutation set, external pH 5.0 PMID:23021432
- RRG7 (Rrg7p): null, systematic mutation set, external pH 5.0 PMID:23021432
- RRG9 (mitochondrial ribosome assembly protein RRG9): null, systematic mutation set, external pH 5.0 PMID:23021432
- RSM24 (mitochondrial 37S ribosomal protein mS35 RSM24): null, systematic mutation set, external pH 3.0 PMID:23021432; null, systematic mutation set, external pH 5.0 PMID:23021432; null, systematic mutation set, external pH 7.5 PMID:23021432
- SCO1 (Cu-binding protein SCO1): null, systematic mutation set, external pH 3.0 PMID:23021432; null, systematic mutation set, external pH 5.0 PMID:23021432; null, systematic mutation set, external pH 7.5 PMID:23021432
- SCP160 (Scp160p): null, systematic mutation set, external pH 3.0 PMID:23021432; null, systematic mutation set, external pH 5.0 PMID:23021432; null, systematic mutation set, external pH 7.5 PMID:23021432
- SDD2 (Sdd2p): null, systematic mutation set, external pH 5.0 PMID:23021432
- SEC28 (coatomer subunit epsilon): null, systematic mutation set, external pH 5.0 PMID:23021432; null, systematic mutation set, external pH 7.5 PMID:23021432
- SLM5 (asparagine--tRNA ligase SLM5): null, systematic mutation set, external pH 3.0 PMID:23021432; null, systematic mutation set, external pH 5.0 PMID:23021432; null, systematic mutation set, external pH 7.5 PMID:23021432
- SNF2 (SWI/SNF catalytic subunit SNF2): null, systematic mutation set, external pH 3.0 PMID:23021432; null, systematic mutation set, external pH 5.0 PMID:23021432; null, systematic mutation set, external pH 7.5 PMID:23021432; 1 more
- SPT4 (transcription elongation factor SPT4): null, systematic mutation set, external pH 5.0 PMID:23021432
- SRB5 (Srb5p): null, systematic mutation set, external pH 5.0 PMID:23021432
- SSZ1 (ribosome-associated complex protein SSZ1): null, systematic mutation set, external pH 3.0 PMID:23021432; null, systematic mutation set, external pH 7.5 PMID:23021432
- STE20 (mitogen-activated protein kinase kinase kinase kinase STE20): null, systematic mutation set, external pH 5.0 PMID:23021432
- THP1 (Thp1p): null, systematic mutation set, external pH 3.0 PMID:23021432; null, systematic mutation set, external pH 5.0 PMID:23021432
- TIF3 (Tif3p): null, systematic mutation set, external pH 3.0 PMID:23021432; null, systematic mutation set, nonfermentable carbon source (ethanol/glycerol) PMID:23021432
- UAF30 (Uaf30p): null, systematic mutation set, external pH 3.0 PMID:23021432; null, systematic mutation set, external pH 5.0 PMID:23021432
- VMA11 (H(+)-transporting V0 sector ATPase subunit c'): null, systematic mutation set, external pH 3.0 PMID:23021432; null, systematic mutation set, external pH 7.5 PMID:23021432; null, systematic mutation set, nonfermentable carbon source (ethanol/glycerol) PMID:23021432
- VMA3 (H(+)-transporting V0 sector ATPase subunit c): null, systematic mutation set, external pH 3.0 PMID:23021432; null, systematic mutation set, external pH 5.0 PMID:23021432; null, systematic mutation set, external pH 7.5 PMID:23021432
- VMA7 (H(+)-transporting V1 sector ATPase subunit F): null, systematic mutation set, external pH 7.5 PMID:23021432
- VMA8 (H(+)-transporting V1 sector ATPase subunit D): null, systematic mutation set, external pH 3.0 PMID:23021432; null, systematic mutation set, external pH 7.5 PMID:23021432
- VPS52 (Vps52p): null, systematic mutation set, external pH 5.0 PMID:23021432
- VPS61 (Dubious open reading frame; unlikely to encode a functional protein, based on available experimental and comparative sequence data; not conserved in closely related Saccharomyces species; 4% of ORF overlaps the verified gene RGP1; deletion causes a vacuolar protein sorting defect): null, systematic mutation set, external pH 3.0 PMID:23021432; null, systematic mutation set, external pH 5.0 PMID:23021432; null, systematic mutation set, external pH 7.5 PMID:23021432
- YDR433W: null, systematic mutation set, external pH 3.0 PMID:23021432; null, systematic mutation set, external pH 7.5 PMID:23021432
- YEL045C: null, systematic mutation set, external pH 3.0 PMID:23021432; null, systematic mutation set, external pH 5.0 PMID:23021432; null, systematic mutation set, external pH 7.5 PMID:23021432
- YER068C-A: null, systematic mutation set, external pH 3.0 PMID:23021432
- YGL024W: null, systematic mutation set, external pH 5.0 PMID:23021432
- YGR160W: null, systematic mutation set, external pH 5.0 PMID:23021432
- YIM2 (Dubious open reading frame; unlikely to encode a functional protein, based on available experimental and comparative sequence data; not conserved in closely related Saccharomyces species; 5% of ORF overlaps the verified gene IMP1): null, systematic mutation set, external pH 3.0 PMID:23021432; null, systematic mutation set, nonfermentable carbon source (ethanol/glycerol) PMID:23021432
- YOR200W: null, systematic mutation set, external pH 3.0 PMID:23021432; null, systematic mutation set, external pH 5.0 PMID:23021432
- YPR099C (uncharacterized protein): null, systematic mutation set, external pH 3.0 PMID:23021432; null, systematic mutation set, external pH 7.5 PMID:23021432
- ZAP1 (Zap1p): null, systematic mutation set, external pH 3.0 PMID:23021432; null, systematic mutation set, external pH 5.0 PMID:23021432; null, systematic mutation set, external pH 7.5 PMID:23021432

Phenotype: chemical compound accumulation: increased (proton)
Parent terms: is a chemical compound accumulation: increased
